# iron-sulfur cluster assembly

Organism: Mus musculus
Source: Gene Ontology annotations
Aspect: biological process
Evidence codes: IBA biological aspect of ancestor; IDA direct assay; IEA electronic annotation; IMP mutant phenotype; ISO sequence orthology; ISS sequence or structural similarity; NAS non-traceable author statement

The incorporation of iron and exogenous sulfur into a metallo-sulfur cluster.

Genes annotated directly (18):
- Ciao1 (cytosolic iron-sulfur protein assembly 1): involved in, IEA; IBA; ISO
- Abcb7 (ATP-binding cassette, sub-family B member 7): involved in, IMP PMID:30765471
- Fdx2 (ferredoxin 2): involved in, NAS PMID:29097656
- Ndor1 (NADPH dependent diflavin oxidoreductase 1): involved in, IEA
- Iscu (iron-sulfur cluster assembly enzyme): involved in, NAS PMID:29097656; IEA; ISS
- Nubp1 (nucleotide binding protein 1): involved in, IEA; ISS; IBA; ISO
- Hspa9 (heat shock protein family A (Hsp70) member 9): involved in, IMP PMID:26702583; IBA; IEA; ISO
- Glrx3 (glutaredoxin 3): involved in, ISO
- Ciao3 (cytosolic iron-sulfur assembly component 3): acts upstream of or within, IMP PMID:21367862 | involved in, ISS; IBA; IEA; ISO
- Hscb (HscB iron-sulfur cluster co-chaperone): involved in, ISO
- Bola3 (bolA family member 3): acts upstream of or within, IMP PMID:32313871
- Fxn (frataxin): acts upstream of or within, IMP (occurs in hepatocyte; occurs in liver) PMID:16278235; IMP (occurs in heart) PMID:17597094; IMP (occurs in liver) PMID:17597094 | involved in, NAS PMID:29097656; IEA; IBA; ISO
- Lyrm4 (LYR motif containing 4): involved in, NAS PMID:29097656; IEA; IBA
- Nfu1 (NFU1 iron-sulfur cluster scaffold): involved in, IEA; ISS; ISO
- Ndufab1 (NADH:ubiquinone oxidoreductase subunit AB1): involved in, NAS PMID:29097656
- Xdh (xanthine dehydrogenase): acts upstream of or within, IDA PMID:17597094
- Ciao2a (cytosolic iron-sulfur assembly component 2A): involved in, IEA; ISO
- Nfs1 (nitrogen fixation gene 1 (S. cerevisiae)): involved in, IDA PMID:16847322; NAS PMID:29097656; IBA; IEA; 1 more

Genes annotated directly: involved in, IEA; IBA (6):
AK157302 Ciapin1 Isca1 Isca2 Nubp2 Nubpl

Complexes and other annotated entities (1):
- Mitochondrial NIAUFX iron-sulfur cluster assembly complex: involved in, NAS PMID:29097656

Further genes annotated to more specific terms (2):
Bola2, Glrx5

Identifier: GO:0016226
Synonyms: iron-sulphur cluster assembly
Parent terms: is a metallo-sulfur cluster assembly
Child terms with annotated genes: [2Fe-2S] cluster assembly (10); [4Fe-4S] cluster assembly (5)
